Organism: Homo sapiens
Source: ENCODE eCLIP, as collected in the RBP Gene Set Collection v1.0
Content: genes whose RNA carries reproducible eCLIP peaks of the protein in the named cell line

Bound RNAs (266):
ACSL3, PTPRN2, CRIM1, ADAM10, MYO18A, IGF2R, ITIH2, PABPN1, GPC3, NDRG1, TJP2, SERPIND1, SLC1A5, TCF25, VIL1, SNORD111B, PDXDC2P, SHANK2, LSS, A2M, ITPR2, RPS13, COL27A1, APOH, FGFR3,
FNDC3B, RRBP1, SLC2A1, GSN, C3, HNRNPU, SDC2, FGFR4, AGT, TNRC18, GREB1, AHSG, SETBP1-DT, CLU, SP5, HNRNPUL2, SNORD5, PSAP, PLEC, PSME1, GDF15, SOX12, KMT2B, USP34, SORL1,
RPL4, ALB, ARID1B, AFP, SNHG16, DHFR, BRD4, CCN2, SNORD14D, SLC39A14, HECTD4, BCL2L2-PABPN1, SUN2, PATJ, SNORD42B, LGALS3BP, ABCC2, MARCKS, SNORD1B, ITIH3, ZFAS1, TIA1, PLCG1, PLCB1, CLUH,
PHKA2, ZIM2, APOE, ROBO1, COL9A3, CNNM3, APLP2, TMEM94, SNORD12B, RABL6, SLC16A3, HNRNPUL2-BSCL2, P4HB, LRP1, PGK1, GPT2, PPP6R2, GRAMD1A, CTSB, NCOR1, SKI, SPTBN1, WDR6, RBM39, AGRN,
WDR59, SERPINF1, CKAP4, MAP4K4, WNK1, FREM1, MAT2A, FGG, NEDD9, SMARCA1, HK2, SNORD3C, SERPINA3, EML4, AP1G2, BTAF1, RBCK1, SEPTIN9, FNBP4, LRP5, SLC17A9, MED13, ERBB3, COL18A1, NAP1L1,
POR, SNORD18C, PEG3, SLC38A2, HGD, ATG4B, DHCR7, USP24, SCARB1, LUC7L3, PHLPP1, PCSK9, SLC6A8, ETFB, ARHGEF10L, EEF2, ARGLU1, AGFG2, OGT, MYH9, SSBP4, SNORD14A, BSG, C4A, RPS12,
SAMD4A, CTSD, PDXDC2P-NPIPB14P, SNORD18B, GAS5, RPS3, AMBP, MYCBP2, MIDN, ASXL1, RNASET2, TAF1D, HSP90AB1, VEGFA, SERPINE1, ATXN2L, ALDOA, SNORD46, SLC7A5, SNORD14B, PUM1, PKM, SNORD3B-1, SNORD101, HECTD1,
SREBF2, PKP4, FLNB, SERPINA1, PIEZO1, BCAM, SF3B2, MLLT10, PKD1P5, HGFAC, C2orf42, RAPGEF5, VPS13B, SMG1, GPI, PLCXD1, CDV3, DIDO1, SNORD16, CPE, SNORD17, ACIN1, DDX5, WWC2, PDIA4,
IGFBP1, PLXNB1, TF, SNORD1A, APOB, SRSF5, APP, FMNL2, SNORD2, SF3B3, LAMA5, FARP1, SNORD15A, AFDN, HNRNPH1, TNPO2, SF3B1, PTPRS, SRSF11, SLC26A6, HSP90B1, POLR3E, SCD, CP, RPS24,
MST1, CHD6, SEC31A, DLK1, SF1, APOA1, ENO1, UTRN, UBR4, ATP1A1, RPL13, MAN1A1, CALR, SRRM2, FASN, H1-2, DOCK5, RPN2, OVOL2, PNN, RBM6, BCAR1, RPS11, PTPRF, SNORD15B,
RELN, PRP4K, EHBP1, LRPPRC, LAPTM4A, FN1, EIF4A2, SLC12A4, HSPA8, SNX5, CCNL2, DSP, SERPINF2, EPS8L2, RPL23A, RPS8

RNA-binding protein and cell line: SDAD1 HepG2
